Al-Raqad Syndrome
Homo sapiens, Harmonizome dataset DisGeNET Gene-Disease Associations

Link: https://www.disgenet.org/browser/0/1/0/C4085595
Set type: disease
Association: gene-disease associations curated from genetic association studies
Measurement: genetic association by data aggregation from genome-wide association and other genetic association studies

Genes (16):
- PER2 (period circadian regulator 2)
- PRKCA (protein kinase C alpha)
- TNF (tumor necrosis factor)
- PRKCB (protein kinase C beta)
- FOXJ1 (forkhead box J1)
- PRRT2 (proline rich transmembrane protein 2)
- IL6 (interleukin 6)
- DLX2 (distal-less homeobox 2)
- DCPS (decapping enzyme, scavenger)
- FOXC1 (forkhead box C1)
- PITX2 (paired like homeodomain 2)
- MYOC (myocilin)
- ENPEP (glutamyl aminopeptidase)
- SLC9A6 (solute carrier family 9 member A6)
- CYP1B1 (cytochrome P450 family 1 subfamily B member 1)
- HMGN2 (high mobility group nucleosomal binding domain 2)
